Organism: Homo sapiens
Source: DoRothEA, low-confidence levels D and E
Confidence scale: A (highest, curated) to E (lowest, predicted from motifs or co-expression)

Confidence E, positive mode of regulation (112):
- EME2 (essential meiotic structure-specific endonuclease subunit 2)
- TRAPPC13 (trafficking protein particle complex subunit 13)
- TP53I3 (tumor protein p53 inducible protein 3)
- ZNF90 (zinc finger protein 90)
- SLC25A35 (solute carrier family 25 member 35)
- RANBP17 (RAN binding protein 17)
- NR2C1 (nuclear receptor subfamily 2 group C member 1)
- STIL (STIL centriolar assembly protein)
- ZMYM6 (zinc finger MYM-type containing 6)
- OSBPL9 (oxysterol binding protein like 9)
- CDCA7 (cell division cycle associated 7)
- VPS39 (VPS39 subunit of HOPS complex)
- PRR22 (proline rich 22)
- PSME3IP1 (proteasome activator subunit 3 interacting protein 1)
- ZNF700 (zinc finger protein 700)
- ORC6 (origin recognition complex subunit 6)
- ABCD3 (ATP binding cassette subfamily D member 3)
- NRG4 (neuregulin 4)
- PIGB (phosphatidylinositol glycan anchor biosynthesis class B)
- CYP2R1 (cytochrome P450 family 2 subfamily R member 1)
- SUV39H1 (SUV39H1 histone lysine methyltransferase)
- MFSD8 (major facilitator superfamily domain containing 8)
- SLC2A11 (solute carrier family 2 member 11)
- COMMD4 (COMM domain containing 4)
- TIMCC (TIM double twin CX3C motif chaperone)
- EXOG (exo/endonuclease G)
- PARP2 (poly(ADP-ribose) polymerase 2)
- OSGEP (O-sialoglycoprotein endopeptidase)
- SETD6 (SET domain containing 6, protein lysine methyltransferase)
- ZWILCH (zwilch kinetochore protein)
- C19orf18 (chromosome 19 open reading frame 18)
- CCER2 (coiled-coil glutamate rich protein 2)
- TMEM41B (transmembrane protein 41B)
- C17orf75 (chromosome 17 open reading frame 75)
- SYS1 (SYS1 golgi trafficking protein)
- UBP1 (upstream binding protein 1)
- CRIPAK
- NUP43 (nucleoporin 43)
- HENMT1 (HEN methyltransferase 1)
- ZNF432 (zinc finger protein 432)
- HMGN1 (high mobility group nucleosome binding domain 1)
- ZNF44 (zinc finger protein 44)
- SLC25A14 (solute carrier family 25 member 14)
- CCT6B (chaperonin containing TCP1 subunit 6B)
- PCBP1 (poly(rC) binding protein 1)
- RBM26 (RNA binding motif protein 26)
- TARBP1 (tRNA guanosine 2 -O-methyltransferase TARBP1)
- ADAT2 (adenosine deaminase tRNA specific 2)
- ZNF736 (zinc finger protein 736)
- PPWD1 (peptidylprolyl isomerase domain and WD repeat containing 1)
- GEN1 (GEN1 structure-specific endonuclease)
- STOX2 (storkhead box 2)
- NIT2 (nitrilase family member 2)
- ZNF441 (zinc finger protein 441)
- ASAH2B (N-acylsphingosine amidohydrolase 2B)
- ZNF789 (zinc finger protein 789)
- NOL9 (nucleolar protein 9)
- CYP2C8 (cytochrome P450 family 2 subfamily C member 8)
- PMS1 (PMS1 homolog 1, mismatch repair system component)
- CENATAC (centrosomal AT-AC splicing factor)
- FKTN (fukutin)
- CSTF3 (cleavage stimulation factor subunit 3)
- GLMN (glomulin)
- RBM45 (RNA binding motif protein 45)
- SAPCD1 (suppressor APC domain containing 1)
- ZNF529 (zinc finger protein 529)
- SPG7 (SPG7 matrix AAA peptidase subunit, paraplegin)
- TPH1 (tryptophan hydroxylase 1)
- STAU1 (staufen double-stranded RNA binding protein 1)
- TYMS (thymidylate synthetase)
- LRRC39 (leucine rich repeat containing 39)
- ZNF491 (zinc finger protein 491)
- ZNF596 (zinc finger protein 596)
- ZNF439 (zinc finger protein 439)
- HGD (homogentisate 1,2-dioxygenase)
- PCBD2 (pterin-4 alpha-carbinolamine dehydratase 2)
- TTC34 (tetratricopeptide repeat domain 34)
- ZNF93 (zinc finger protein 93)
- ZGRF1 (zinc finger GRF-type containing 1)
- CHKA (choline kinase alpha)
- COMMD3 (COMM domain containing 3)
- NUF2 (NUF2 component of NDC80 kinetochore complex)
- SLX4IP (SLX4 interacting protein)
- MRPS25 (mitochondrial ribosomal protein S25)
- ZNF268 (zinc finger protein 268)
- PGAP3 (post-GPI attachment to proteins phospholipase 3)
- COX18 (cytochrome c oxidase assembly factor COX18)
- GARIN1A (golgi associated RAB2 interactor 1A)
- ZNF75A (zinc finger protein 75A)
- ZNF606 (zinc finger protein 606)
- PPIL2 (peptidylprolyl isomerase like 2)
- BCL2L15 (BCL2 like 15)
- ATAD5 (ATPase family AAA domain containing 5)
- ZNF726 (zinc finger protein 726)
- TNRC6A (trinucleotide repeat containing adaptor 6A)
- ZNF440 (zinc finger protein 440)
- TRAPPC6B (trafficking protein particle complex subunit 6B)
- ABHD18 (abhydrolase domain containing 18)
- KNTC1 (kinetochore associated 1)
- ZNF587B (zinc finger protein 587B)
- ZNF85 (zinc finger protein 85)
- SARS2 (seryl-tRNA synthetase 2, mitochondrial)
- ERMARD (ER membrane associated RNA degradation)
- ENOSF1 (enolase superfamily member 1)
- TUBGCP5 (tubulin gamma complex component 5)
- SYNE4 (spectrin repeat containing nuclear envelope family member 4)
- ZNF43 (zinc finger protein 43)
- FAM76A (family with sequence similarity 76 member A)
- ZNF18 (zinc finger protein 18)
- MXD3 (MAX dimerization protein 3)
- ZNF10 (zinc finger protein 10)
- TMEM62 (transmembrane protein 62)

Transcription factor: ZNF682 (zinc finger protein 682)
